Organism: Mus musculus
Source: Enrichr library MGI Mammalian Phenotype 2017
Set type: genes associated with a phenotype

Genes (17):
Abca12 Alox12b Casp14 Chuk Dgat2 Elovl1 Elovl4 Flg Fst Hr Irf6 Ptges3 Rarg Sfn Slc27a4 St14 TP63

Set: MP:0001196 shiny skin
